# membrane microdomain

Organism: Sus scrofa
Source: Gene Ontology annotations
Aspect: cellular component
Evidence codes: IEA electronic annotation; ISS sequence or structural similarity

A membrane region with a lipid composition that is distinct from that of the membrane regions that surround it.

Genes annotated directly (2):
- BEST1 (bestrophin 1): located in, IEA; ISS
- PTPRC (protein tyrosine phosphatase receptor type C): located in, IEA

Further genes annotated to more specific terms (190):
A0A287AE00, A0A8W4FDY7, ABCA1, ABCG2A, ADAM17, ADCY8, ADD2, ADGRG1, ADRA1A, ADRA1B, ADTRP, AHNAK, AKAP5, APP, AQP1, ARC, ARID3A, ARID3C, ATP2B4, BAALC, BACE1, BTK, CALHM1, CARD11, CAV1,
CAV2, CAV3, CAVIN1, CAVIN2, CAVIN3, CAVIN4, CBL, CBLC, CD1.1, CD177, CD24, CD244, CD4, CD44, CD48, CD79A, CD8A, CDH1, CDH13, CDH15, CDH2, CLIP3, CLN3, CLN6, CTNNB1,
CTSD, CXADR, DLC1, DLL1, DPP4, EEIG1, EFNB1, EHD2, EMP2, ENTPD1, EPHB1, EZR, F2R, FAIM2, FAS, FLOT1, FLOT2, FURIN, FXYD1, FYB2, FYN, GDPD5, GHSR, GJA1, GPC1,
GPRC5B, HAS2, HCK, HDAC6, HPSE, HTR2A, HYAL2, I3LV60, ICAM1, IKBKB, IL6ST, IRS1, ITGB1, ITGB2, JAK2, KCNE1, KCNQ1, KDR, KIF18A, LAMTOR1, LAT2, LCK, LCP2, LIPE, LOC100511343,
LRP6, LRRK2, MAG, MALL, MAPK1, MAPK3, MAPK4, MLC1, MS4A1, MYO1A, MYO1C, NFAM1, NOS3, NPC1, NPHS2, NTSR1, OLR1, ORAI1, PACSIN2, PAG1, PDPN, PECAM1, PGK1, PI4K2A, PIKFYVE,
PLCG2, PLPP1, PLPP2, PLPP3, PLSCR1, PLVAP, PODXL, POPDC1, PPP2CA, PPT1, PRKAR1A, PRKAR2A, PRNP, PRTN3, PSEN1, PTGIS, RAB5A, RANGRF, RAP2B, RECK, RFTN1, RTN4R, RTN4RL1, RTN4RL2, SCARB1,
SERPINH1, SGCA, SHH, SKAP1, SLC1A1, SLC2A1, SLC2A4, SLC6A3, SLC9A1, SMO, SMPD2, SMURF2, SRC, STOM, STOML1, STOML2, STOML3, STX12, SULF1, SYNJ2, TAOK3, TEK, TGFBR1, TGFBR2, THY1,
TLR1, TLR2, TLR6, TNF, TNFRSF11A, TNFRSF1A, TNFRSF1B, TNR, TPP1, TRABD2B, TRAF2, TREM2, TRPC4, TRPM8, VDAC1

Identifier: GO:0098857
Parent terms: is a membrane
Child terms with annotated genes: membrane raft (191); caveola neck (1)
